Organism: Drosophila melanogaster
Source: FlyBase phenotype annotations (phenotypic class, or the anatomical structure affected)

Genes whose perturbation gives this phenotype (7):
- Atg8a (Autophagy-related 8a): Atg8a<EP362> (decreased number) PMID:38292423
- Pink1 (PTEN-induced putative kinase 1): Pink1<B9> (decreased number) PMID:37626046; Pink1<B9> (decreased number) PMID:38273330
- park (parkin): park<1> (decreased number) PMID:37626046; park<25> (decreased number) PMID:38273330; park<1> (decreased number) PMID:40505663; 1 more
- Synj (Synaptojanin): Synj<R258Q> PMID:40178224
- mAcon1 (Mitochondrial aconitase 1): mAcon1<A259T> (decreased number, chemical conditional) PMID:38007539
- aux (auxilin): aux<R927G> PMID:40178224
- vex (vexed): vex<MI13384> (decreased number) PMID:36323700; vex<MI09347> (decreased number) PMID:36323700; vex<MI01691> (decreased number) PMID:36323700; 1 more

Further genes annotated to more specific terms (16):
- Rab32 (Rab32)
- Thor (thor)
- srl (spargel)
- comt (comatose)
- EndoB (Endophilin B)
- dj-1beta (dj-1beta)
- st (scarlet)
- fru (fruitless)
- Sirt1 (Sirtuin 1)
- foxo (forkhead box, sub-group O)
- Fer2 (48 related 2)
- iPLA2-VIA (calcium-independent phospholipase A2 VIA)
- TBPH (TAR DNA-binding protein-43 homolog)
- mbt (mushroom bodies tiny)
- Vmat (Vesicular monoamine transporter)
- Chchd2 (Coiled-coil-helix-coiled-coil-helix domain containing 2)

Phenotype: adult dopaminergic neuron
Any dopaminergic neuron of the adult.
Identifier: FBbt:00058206
Parent terms: is a dopaminergic neuron; is a adult aminergic neuron
Child terms with annotated genes: dorso-lateral dopaminergic neuron (3); adult dopaminergic mushroom body input neuron (4); dopaminergic PAL neuron (2); dopaminergic PPM1 neuron (5); dopaminergic PPM2 neuron (5); dopaminergic PPM3 neuron (4); dopaminergic PPL1 neuron (14)
